# calcium ion-transporting ATPase complex

Organism: Sus scrofa
Source: Gene Ontology annotations
Aspect: cellular component
Evidence codes: IEA electronic annotation

Protein complex that carries out the reaction: ATP + H2O + Ca2+(out) = ADP + phosphate + Ca2+(in).

Genes annotated directly (1):
- PLN (phospholamban): part of, IEA

Identifier: GO:0090534
Parent terms: is a cation-transporting ATPase complex
